alopecia
Rattus norvegicus, Rat Genome Database, Mammalian Phenotype annotations

absence of hair due to loss of hair; not in reference to primary genetic hairlessness but may be due to dietary, stress or secondary to immune condition

Identifier: MP:0000414
Synonyms: baldness; hair loss; loss of hair
Parent terms: is a abnormal hair growth

Genes whose perturbation gives this phenotype (4):
- Aire (autoimmune regulator): PMID:29959280
- Dsg4 (desmoglein 4): PMID:15606503
- Gla (galactosidase, alpha): PMID:29979634
- Vdr (vitamin D receptor): PMID:32231239
